microRNA set: regulation of protein localization to plasma membrane (GO:1903076)
Species: Homo sapiens
Database: miEAA, GO Annotations indirect mature

microRNAs (377):
hsa-miR-1275, hsa-miR-1290, hsa-miR-2115-3p, hsa-miR-4667-5p, hsa-miR-133a-3p, hsa-miR-525-3p, hsa-miR-24-3p, hsa-miR-150-5p, hsa-miR-6833-3p, hsa-miR-26a-5p, hsa-miR-381-3p, hsa-miR-324-3p, hsa-miR-6842-3p, hsa-miR-3973, hsa-miR-890, hsa-miR-4251, hsa-miR-4512, hsa-miR-4668-5p, hsa-miR-6751-5p, hsa-miR-19b-3p, hsa-miR-548ap-3p, hsa-miR-6733-3p, hsa-miR-8065, hsa-miR-937-5p, hsa-miR-532-3p,
hsa-miR-26a-1-3p, hsa-miR-4438, hsa-let-7f-2-3p, hsa-miR-16-5p, hsa-miR-205-3p, hsa-miR-2467-3p, hsa-miR-7110-3p, hsa-miR-4328, hsa-miR-4776-3p, hsa-miR-6820-3p, hsa-miR-4789-5p, hsa-miR-193a-3p, hsa-miR-625-5p, hsa-miR-6783-5p, hsa-miR-4525, hsa-miR-589-3p, hsa-miR-548s, hsa-miR-578, hsa-miR-4324, hsa-miR-124-3p, hsa-miR-4722-5p, hsa-miR-2909, hsa-miR-4793-3p, hsa-miR-4768-3p, hsa-miR-1301-3p,
hsa-miR-26b-5p, hsa-miR-103a-3p, hsa-let-7a-5p, hsa-miR-6077, hsa-miR-548bb-3p, hsa-miR-651-3p, hsa-miR-132-3p, hsa-miR-449c-5p, hsa-miR-329-5p, hsa-miR-5690, hsa-miR-744-5p, hsa-miR-4519, hsa-miR-143-3p, hsa-miR-603, hsa-miR-410-3p, hsa-miR-6780b-5p, hsa-miR-511-3p, hsa-miR-181a-2-3p, hsa-miR-7155-5p, hsa-miR-4665-5p, hsa-miR-4260, hsa-miR-3646, hsa-miR-195-3p, hsa-miR-7160-5p, hsa-miR-6510-3p,
hsa-miR-564, hsa-miR-26a-2-3p, hsa-miR-93-5p, hsa-miR-330-5p, hsa-miR-7843-3p, hsa-miR-216a-5p, hsa-miR-3680-3p, hsa-miR-4763-5p, hsa-miR-766-5p, hsa-miR-1827, hsa-miR-4635, hsa-miR-6086, hsa-miR-2682-5p, hsa-miR-450b-5p, hsa-miR-6789-5p, hsa-miR-450a-2-3p, hsa-miR-4278, hsa-miR-6884-5p, hsa-miR-7160-3p, hsa-miR-665, hsa-miR-297, hsa-miR-4524a-3p, hsa-miR-6507-3p, hsa-miR-4699-5p, hsa-let-7e-5p,
hsa-miR-5193, hsa-miR-7-5p, hsa-miR-190a-3p, hsa-miR-497-5p, hsa-miR-3929, hsa-miR-340-5p, hsa-miR-7151-3p, hsa-miR-154-3p, hsa-miR-6727-3p, hsa-miR-3611, hsa-miR-145-5p, hsa-miR-544a, hsa-miR-5010-3p, hsa-miR-185-5p, hsa-miR-31-5p, hsa-miR-548aa, hsa-miR-4725-3p, hsa-miR-412-3p, hsa-miR-377-3p, hsa-miR-596, hsa-miR-8089, hsa-miR-6895-5p, hsa-miR-484, hsa-miR-4700-5p, hsa-miR-33a-5p,
hsa-miR-15b-5p, hsa-miR-96-5p, hsa-miR-4758-3p, hsa-miR-4649-3p, hsa-miR-222-3p, hsa-miR-548n, hsa-miR-4480, hsa-let-7b-5p, hsa-miR-4753-3p, hsa-miR-4468, hsa-miR-5572, hsa-miR-5195-3p, hsa-miR-6746-5p, hsa-miR-6871-5p, hsa-miR-6807-5p, hsa-miR-6870-5p, hsa-miR-6878-5p, hsa-miR-6731-5p, hsa-miR-3164, hsa-miR-432-3p, hsa-miR-377-5p, hsa-miR-7977, hsa-miR-5702, hsa-miR-6868-3p, hsa-miR-6499-3p,
hsa-miR-5186, hsa-miR-3609, hsa-miR-6786-3p, hsa-miR-8068, hsa-miR-127-5p, hsa-miR-1224-3p, hsa-miR-6771-5p, hsa-miR-4799-5p, hsa-miR-6511a-5p, hsa-miR-541-5p, hsa-miR-181a-5p, hsa-miR-3137, hsa-miR-5699-5p, hsa-miR-3912-3p, hsa-miR-320a-3p, hsa-miR-650, hsa-miR-4428, hsa-miR-205-5p, hsa-let-7i-3p, hsa-miR-6757-5p, hsa-miR-506-3p, hsa-miR-4693-3p, hsa-miR-491-5p, hsa-miR-940, hsa-miR-6733-5p,
hsa-miR-6818-5p, hsa-miR-16-2-3p, hsa-miR-4307, hsa-miR-153-5p, hsa-miR-493-5p, hsa-miR-6893-5p, hsa-miR-7156-3p, hsa-miR-455-3p, hsa-miR-6516-5p, hsa-miR-8063, hsa-miR-507, hsa-miR-378a-3p, hsa-miR-3125, hsa-miR-7-2-3p, hsa-miR-4524b-3p, hsa-miR-3924, hsa-miR-1307-3p, hsa-miR-664b-3p, hsa-miR-22-3p, hsa-miR-335-5p, hsa-miR-4714-3p, hsa-miR-3176, hsa-miR-615-3p, hsa-miR-4698, hsa-miR-6873-3p,
hsa-miR-4482-3p, hsa-miR-6870-3p, hsa-miR-579-3p, hsa-miR-3163, hsa-miR-548k, hsa-miR-449b-3p, hsa-miR-7111-5p, hsa-miR-424-5p, hsa-miR-4748, hsa-miR-192-5p, hsa-miR-487a-3p, hsa-miR-5582-5p, hsa-miR-548c-3p, hsa-miR-626, hsa-let-7c-5p, hsa-miR-100-5p, hsa-miR-30c-1-3p, hsa-miR-548av-5p, hsa-miR-605-5p, hsa-miR-1185-2-3p, hsa-miR-5696, hsa-miR-1277-5p, hsa-miR-3160-5p, hsa-miR-548l, hsa-miR-1185-1-3p,
hsa-miR-6817-3p, hsa-miR-3926, hsa-miR-6793-3p, hsa-miR-27a-5p, hsa-miR-543, hsa-miR-485-5p, hsa-miR-6876-5p, hsa-miR-4320, hsa-miR-20b-3p, hsa-miR-30c-2-3p, hsa-miR-6731-3p, hsa-miR-15a-5p, hsa-miR-1260b, hsa-miR-3149, hsa-miR-33b-5p, hsa-miR-223-5p, hsa-miR-298, hsa-miR-215-5p, hsa-miR-6832-5p, hsa-miR-4289, hsa-miR-1200, hsa-miR-147a, hsa-miR-552-3p, hsa-miR-4691-3p, hsa-miR-1295a,
hsa-miR-93-3p, hsa-miR-3613-3p, hsa-miR-4722-3p, hsa-miR-1250-3p, hsa-miR-548t-3p, hsa-miR-1910-3p, hsa-miR-195-5p, hsa-miR-8485, hsa-miR-3612, hsa-miR-4723-5p, hsa-miR-877-5p, hsa-miR-5698, hsa-miR-326, hsa-miR-133b, hsa-miR-21-5p, hsa-miR-1279, hsa-miR-3167, hsa-miR-4477a, hsa-miR-361-5p, hsa-miR-6867-5p, hsa-miR-7109-5p, hsa-miR-4778-3p, hsa-miR-191-3p, hsa-miR-4303, hsa-miR-8085,
hsa-miR-660-3p, hsa-miR-1-3p, hsa-miR-4732-5p, hsa-miR-6788-5p, hsa-miR-2110, hsa-miR-644a, hsa-miR-6824-5p, hsa-miR-1296-5p, hsa-miR-34a-5p, hsa-miR-6772-5p, hsa-miR-4668-3p, hsa-miR-6859-5p, hsa-miR-4478, hsa-miR-4476, hsa-miR-2278, hsa-miR-4271, hsa-miR-30a-5p, hsa-miR-4329, hsa-miR-4423-3p, hsa-miR-6781-5p, hsa-miR-675-3p, hsa-miR-6739-5p, hsa-miR-548d-3p, hsa-miR-19a-3p, hsa-miR-493-3p,
hsa-miR-6808-5p, hsa-miR-548h-3p, hsa-miR-92a-2-5p, hsa-miR-4284, hsa-miR-324-5p, hsa-miR-6838-5p, hsa-miR-32-3p, hsa-miR-221-3p, hsa-miR-9-5p, hsa-miR-6809-3p, hsa-miR-196a-5p, hsa-miR-7-1-3p, hsa-miR-4282, hsa-miR-4443, hsa-miR-1260a, hsa-miR-3916, hsa-miR-382-3p, hsa-miR-520g-3p, hsa-miR-130b-5p, hsa-miR-548z, hsa-miR-6872-3p, hsa-miR-155-5p, hsa-miR-4644, hsa-miR-92a-3p, hsa-miR-92b-3p,
hsa-miR-216b-3p, hsa-miR-331-3p, hsa-miR-1228-3p, hsa-miR-3153, hsa-miR-4464, hsa-miR-647, hsa-miR-432-5p, hsa-miR-34b-5p, hsa-miR-6876-3p, hsa-miR-193b-3p, hsa-miR-3148, hsa-miR-1303, hsa-miR-4696, hsa-miR-5681a, hsa-miR-548ah-5p, hsa-miR-548ac, hsa-miR-557, hsa-miR-600, hsa-miR-4775, hsa-miR-6738-3p, hsa-miR-567, hsa-miR-6509-3p, hsa-miR-4768-5p, hsa-miR-8054, hsa-miR-876-5p,
hsa-miR-7157-5p, hsa-miR-32-5p, hsa-miR-4762-3p, hsa-miR-526b-5p, hsa-miR-637, hsa-miR-520h, hsa-miR-192-3p, hsa-miR-335-3p, hsa-miR-524-3p, hsa-miR-544b, hsa-miR-1229-3p, hsa-miR-5586-3p, hsa-miR-4310, hsa-miR-488-5p, hsa-miR-6803-5p, hsa-miR-423-3p, hsa-miR-5010-5p, hsa-miR-877-3p, hsa-miR-10a-5p, hsa-miR-5011-5p, hsa-miR-3529-3p, hsa-miR-218-5p, hsa-miR-6761-5p, hsa-miR-5089-5p, hsa-miR-3189-5p,
hsa-miR-107, hsa-miR-8064
